Organism: Homo sapiens
Source: Probes & Drugs

Targets (17):
- GABRA1 (gamma-aminobutyric acid type A receptor subunit alpha1): biochemical pActivity 5.04
- GABRQ (gamma-aminobutyric acid type A receptor subunit theta): biochemical pActivity 5.04
- GABRD (gamma-aminobutyric acid type A receptor subunit delta): biochemical pActivity 5.04
- GABRA5 (gamma-aminobutyric acid type A receptor subunit alpha5): biochemical pActivity 5.04
- GABRB3 (gamma-aminobutyric acid type A receptor subunit beta3): biochemical pActivity 5.04
- GABRA3 (gamma-aminobutyric acid type A receptor subunit alpha3): biochemical pActivity 5.04
- GABRA6 (gamma-aminobutyric acid type A receptor subunit alpha6): biochemical pActivity 5.04
- GABRP (gamma-aminobutyric acid type A receptor subunit pi): biochemical pActivity 5.04
- GABRE (gamma-aminobutyric acid type A receptor subunit epsilon): biochemical pActivity 5.04
- GABRG1 (gamma-aminobutyric acid type A receptor subunit gamma1): biochemical pActivity 5.04
- GABRA4 (gamma-aminobutyric acid type A receptor subunit alpha4): biochemical pActivity 5.04
- GABRB2 (gamma-aminobutyric acid type A receptor subunit beta2): biochemical pActivity 5.04
- GABRG2 (gamma-aminobutyric acid type A receptor subunit gamma2): biochemical pActivity 5.04
- PLG (plasminogen): biochemical pActivity 5.82
- GABRA2 (gamma-aminobutyric acid type A receptor subunit alpha2): biochemical pActivity 5.04
- GABRB1 (gamma-aminobutyric acid type A receptor subunit beta1): biochemical pActivity 5.04
- GABRG3 (gamma-aminobutyric acid type A receptor subunit gamma3): biochemical pActivity 5.04

Compound: PD121069
